Compounds and their targets, DrugCentral
Organism: Periplaneta americana

acetylcholine: Nicotinic acetylcholine receptor alpha8 subunit (H6TY12; pEC50 4.94; ion channel)
